Disorders of iris and ciliary body
Homo sapiens, Enrichr library PheWeb 2019

Set type: genes mapped to variants associated with a trait
Resource: http://pheweb.sph.umich.edu/

Genes (19):
- CPXCR1 (CPX chromosome region candidate 1)
- LRRC15 (leucine rich repeat containing 15)
- FGF2 (fibroblast growth factor 2)
- DTHD1 (death domain containing 1)
- GRAP2 (GRB2 related adaptor protein 2)
- PROSER2 (proline and serine rich 2)
- ADAM12 (ADAM metallopeptidase domain 12)
- BBS12 (Bardet-Biedl syndrome 12)
- ERC2 (ELKS/RAB6-interacting/CAST family member 2)
- DCLK1 (doublecortin like kinase 1)
- NUP35 (nucleoporin 35)
- GRK5 (G protein-coupled receptor kinase 5)
- PZP (PZP alpha-2-macroglobulin like)
- PTPRD (protein tyrosine phosphatase receptor type D)
- GP5 (glycoprotein V platelet)
- KIAA0087 (KIAA0087 lncRNA)
- IL21 (interleukin 21)
- ARID5B (AT-rich interaction domain 5B)
- EYS (EGF-like photoreceptor maintenance factor)
